regulation of cell development (GO:0060284)
Caenorhabditis elegans, WormEnrichr library GO Biological Process AutoRIF

Set type: genes linked to the term through PubMed papers that mention both

Genes (55):
aak-2, age-1, ari-1.1, catp-6, clec-160, col-121, cpsf-4, csnk-1, cye-1, daf-16, daf-2, djr-1.1, dlk-1, dpy-17, dpy-31, egl-43, egl-45, epg-2, fbf-1, fbf-2, fipp-1, gbb-2, gld-1, gld-2, glh-1,
gpr-1, hsp-90, ifg-1, lag-2, lig-4, lin-12, lin-3, mec-4, nhr-1, nhr-25, nhr-67, octr-1, osm-11, pcn-1, pdr-1, pgl-1, pgrn-1, pie-1, rol-6, sepa-1, set-17, sir-2.1, skn-1, sqt-3, ssu-1,
sup-26, ubc-18, unc-3, unc-83, wago-4
